Organism: Rattus norvegicus
Source: Gene Ontology annotations
Aspect: biological process
Evidence codes: IDA direct assay; IMP mutant phenotype; ISO sequence orthology

Genes annotated directly (16):
- Akap1 (A-kinase anchoring protein 1): involved in, IMP PMID:19358331
- Cav3 (caveolin 3): involved in, IMP PMID:21170593
- Ctdp1 (CTD phosphatase subunit 1): involved in, IMP PMID:22569295
- Foxp1 (forkhead box P1): involved in, IMP PMID:26333362
- G6pd (glucose-6-phosphate dehydrogenase): involved in, IMP PMID:24190878
- Gsk3a (glycogen synthase kinase 3 alpha): involved in, ISO
- Mir451a (microRNA 451a): involved in, IMP PMID:25209900
- Pak1 (p21 (RAC1) activated kinase 1): involved in, IMP PMID:22082674
- Pi16 (peptidase inhibitor 16): acts upstream of or within, ISO
- Ppara (peroxisome proliferator activated receptor alpha): involved in, IMP PMID:22198280
- Rbm10 (RNA binding motif protein 10): involved in, IMP PMID:30257214
- Rgs2 (regulator of G-protein signaling 2): involved in, IMP PMID:16380388
- Rgs4 (regulator of G-protein signaling 4): involved in, IDA PMID:9918533
- Tomm70 (translocase of outer mitochondrial membrane 70): involved in, IMP PMID:25022898
- Yy1 (YY1 transcription factor): involved in, IMP PMID:18632988
- Zfp418 (zinc finger protein 418): acts upstream of or within, ISO

GO term: negative regulation of cell growth involved in cardiac muscle cell development
Any process that decreases the rate, frequency, or extent of the growth of a cardiac muscle cell, where growth contributes to the progression of the cell over time from its initial formation to its mature state.
Identifier: GO:0061052
Parent terms: is a negative regulation of cardiac muscle hypertrophy; is a negative regulation of cell growth; is a negative regulation of striated muscle cell differentiation; is a negative regulation of cardiac muscle tissue growth; is a regulation of cell growth involved in cardiac muscle cell development
Regulates: negatively regulates cell growth involved in cardiac muscle cell development
